V2L.p
Caenorhabditis elegans, Alliance of Genome Resources curated wild-type expression

post-embryonic cell of pedigree V2L.p

Identifier: WBbt:0007404
Parent terms: is a post-embryonic cell

Genes expressed here (3):
- egl-18 (Putative transcription factor egl-18): (L3 larva Ce, RNA in situ) PMID:29108019
- elt-1 (GATA-type domain-containing protein;Transcription factor elt-1): (L2 larva Ce, RNA in situ) PMID:29108019
- mcm-4 (DNA replication licensing factor mcm-4): (Nematoda Life Stage, immunohistochemistry) PMID:21146520
